Organism: Arabidopsis thaliana
Source: AGRIS AtRegNet

Confirmed direct targets, PMID 25533953 (1):
- PHB (Homeobox-leucine zipper family protein / lipid-binding START domain-containing protein)

Transcription factor: WRKY38 (AT5G22570)
